GO term: peptidyl-lysine demalonylation
Species: Homo sapiens
Database: Gene Ontology annotations
Description: The process of removing a malonyl group (CO-CH2-CO) from an malonylated lysine residue in a peptide or protein.
Identifier: GO:0036047
Parent terms: is a peptidyl-lysine modification; is a protein demalonylation
Aspect: biological process
Evidence codes: IDA direct assay

Genes annotated directly (1):
- SIRT5 (sirtuin 5): involved in, IDA PMID:21908771; IDA PMID:22076378
